congenital hydrocephalus 3
Rattus norvegicus, Rat Genome Database disease ontology annotations

A congenital hydrocephalus that has material basis in homozygous mutation in the WDR81 gene on chromosome 17p13.

Identifier: DOID:0070684
Synonyms: Congenital Hydrocephalus 3, with Brain Anomalies; HYC3; HYDROCEPHALUS, NONSYNDROMIC, AUTOSOMAL RECESSIVE 3
Parent terms: is a autosomal recessive disease; is a congenital hydrocephalus
Evidence codes: ISO sequence orthology

Genes annotated directly (1):
- Wdr81 (WD repeat domain 81): ISO from OMIM; ISO from ClinVar PMID:21885617
